# LINC01388

Organism: Homo sapiens
Source: Enrichr library lncHUB lncRNA Co-Expression
Set type: genes whose expression correlates most with the named gene across public RNA-seq samples
Resource: https://amp.pharm.mssm.edu/lnchub/

Genes (100):
LSAMP SESN1 NPTX1 ELAVL3 PCDHGA7 ATP6V0E2 NEXMIF SEC22C CHRM4 PCDHGA2 B4GAT1 DNAH8 RHOU SOBP PCDHGA9 WASF3 MAGEH1 PCDHGB1 RNF20 SYT11 VPS26B ANOS1 RAB39B CCDC169 PCDHGA1
TRIM36 PCDHGB2 KCNN2 CEACAM20 FICD NBPF20 ADAM22 DEGS1 SCN4B ASTN1 PCDHGB4 ANKH GABRG3 PDLIM5 GPR158 GOLM2 SPOCK1 ALDH1A3 DPP6 MBOAT2 ABCC4 RLN1 PCDHGA12 FYRD1 REEP2
ARHGEF26 CPE SLC46A2 KIAA0408 PCDHGA8 PEX12 MAP1B PPM1E TSBP1 HECW1 EID1 HSD17B4 PCDHGA5 DNAJC18 PAX1 CACNG7 PCDHGB5 PCDHGA4 DHRS7 ATL1 NAP1L2 NDRG3 USP9Y TLCD5 MAOA
PLPP1 HDHD2 NEFH FOLH1 FAM13C PCDHGA3 DNER ST8SIA1 EPHA6 SLC4A4 PCDHGB3 THRB RCAN3 MCCC2 ZNF827 KIF5C OR2V1 TSPYL4 PRR16 RLN2 PCNX4 FOXD4 RDH11 CAMKK2 LRRC4B
